Organism: Homo sapiens
Source: Harmonizome dataset HMDB Metabolites of Enzymes
Set type: metabolite
Association: protein-metabolite associations by manual literature curation
Measurement: association by literature curation

Genes (34):
- APOA1 (apolipoprotein A1)
- APOA4 (apolipoprotein A4)
- APOA5 (apolipoprotein A5)
- APOB (apolipoprotein B)
- APOC3 (apolipoprotein C3)
- APOE (apolipoprotein E)
- CD36 (CD36 molecule (CD36 blood group))
- CEL (carboxyl ester lipase)
- CES1 (carboxylesterase 1)
- CETP (cholesteryl ester transfer protein)
- CPT1A (carnitine palmitoyltransferase 1A)
- CPT1B (carnitine palmitoyltransferase 1B)
- CPT2 (carnitine palmitoyltransferase 2)
- DGAT1 (diacylglycerol O-acyltransferase 1)
- DGAT2 (diacylglycerol O-acyltransferase 2)
- LIPA (lipase A, lysosomal acid type)
- LIPC (lipase C, hepatic type)
- LIPE (lipase E, hormone sensitive type)
- LIPF (lipase F, gastric type)
- LIPG (lipase G, endothelial type)
- LPL (lipoprotein lipase)
- MGLL (monoglyceride lipase)
- MOGAT1 (monoacylglycerol O-acyltransferase 1)
- MOGAT2 (monoacylglycerol O-acyltransferase 2)
- MOGAT3 (monoacylglycerol O-acyltransferase 3)
- MTTP (microsomal triglyceride transfer protein)
- P4HB (prolyl 4-hydroxylase subunit beta)
- PLB1 (phospholipase B1)
- PNLIP (pancreatic lipase)
- PNLIPRP1 (pancreatic lipase related protein 1)
- PNLIPRP2 (pancreatic lipase related protein 2 (gene/pseudogene))
- PNPLA3 (patatin like domain 3, 1-acylglycerol-3-phosphate O-acyltransferase)
- PNPLA4 (patatin like domain 4, phospholipase and triacylglycerol lipase)
- SLC27A1 (solute carrier family 27 member 1)

Gene set: TG(20:3n6/22:2(13Z,16Z)/20:4(8Z,11Z,14Z,17Z))
Link: http://www.hmdb.ca/metabolites/HMDB53900
